Organism: Homo sapiens
Source: miEAA, NPInter mature

microRNAs (2):
- hsa-miR-106b-3p
- hsa-miR-760

microRNA set: CORO1B
